protein sequestering activity
Candida albicans SC5314, Gene Ontology annotations

Binding to a protein to prevent it from interacting with other partners or to inhibit its localization to the area of the cell or complex where it is active.

Identifier: GO:0140311
Parent terms: is a molecular sequestering activity
Aspect: molecular function
Evidence codes: IEA electronic annotation

Genes annotated directly (2):
- BMH1 (14-3-3 family protein): enables, IEA
- OFD1 (oxidative DNA demethylase): enables, IEA
